# regulation of secondary heart field cardioblast proliferation

Organism: Macaca mulatta
Source: Gene Ontology annotations
Aspect: biological process
Evidence codes: IEA electronic annotation

Any process that modulates the frequency, rate or extent of cardioblast proliferation in the second heart field. A cardioblast is a cardiac precursor cell. It is a cell that has been committed to a cardiac fate, but will undergo more cell division rather than terminally differentiating. The secondary heart field is the region of the heart that will form the majority of the mesodermal component of the right ventricle, the arterial pole (outflow tract) and the venous pole (inflow tract).

Genes annotated directly (1):
- HAND2 (heart and neural crest derivatives expressed 2): involved in, IEA

Identifier: GO:0003266
Synonyms: regulation of second heart field cardioblast proliferation; regulation of SHF cardioblast proliferation
Parent terms: is a regulation of cardioblast proliferation
